Organism: Caenorhabditis elegans
Source: Gene Ontology annotations
Aspect: cellular component
Evidence codes: IBA biological aspect of ancestor

Genes annotated directly: is active in, IBA (15):
C26C6.9, cni-1, ergi-1, ergi-2, ergi-3, ile-1, ile-2, sel-9, tmed-1, tmed-10, tmed-12, tmed-13, tmed-3, tmed-4, yif-1

Further genes annotated to more specific terms (16):
memb-1, memb-2, npp-20, R07E5.19, sar-1, scp-1, sec-16A.1, sec-16A.2, sec-22, sec-23, sec-24.1, sec-24.2, sec-31, slc-30A5, uso-1, vti-1

GO term: COPII-coated ER to Golgi transport vesicle
A vesicle with a coat formed of the COPII coat complex proteins. The COPII coat complex is formed by the Sec23p/Sec24p and the Sec13p/Sec31p heterodimers. COPII-associated vesicles transport proteins from the rough endoplasmic reticulum to the Golgi apparatus (anterograde transport).
Identifier: GO:0030134
Synonyms: COPII-associated ER to Golgi transport vesicle; COPII-associated vesicle; COPII-coated vesicle
Parent terms: is a coated vesicle
Child terms with annotated genes: ER to Golgi transport vesicle membrane (17)
